hobnail hemangioma
Homo sapiens, Harmonizome dataset DISEASES Text-mining Gene-Disease Association Evidence Scores

Set type: disease
Association: gene-disease associations from automated text-mining of biomedical literature
Measurement: association by text-mining

Genes (9):
HBA1, HBA2, CD34, FLT4, F8, WT1, PDPN, ACTB, ACTG1
